Structure: glial cell of adult antennal nerve
Species: Drosophila melanogaster
Database: Alliance of Genome Resources curated wild-type expression
Description: Glial cell that is part of the adult antennal nerve.
Identifier: FBbt:00100307
Parent terms: is a PNS glial cell; part of antennal nerve

Genes expressed here (1):
- tim (timeless): (adult stage, in situ reporter) PMID:10842219
